Organism: Homo sapiens
Source: Rat Genome Database disease ontology annotations
Evidence codes: IAGP association of genotype and phenotype; IEP expression pattern; IMP mutant phenotype; ISO sequence orthology

Genes annotated directly (22):
- ATM (ATM serine/threonine kinase): exacerbates, ISO PMID:31509427
- BTK (Bruton tyrosine kinase): ameliorates, ISO PMID:29516781
- DUOX1 (dual oxidase 1): IEP PMID:24888898
- DUOX2 (dual oxidase 2): severity, ISO PMID:25751630; ISO PMID:28936773; ISO PMID:29556357
- FAM157A (family with sequence similarity 157 member A): IEP PMID:24888898
- IFIH1 (interferon induced with helicase C domain 1): ISO PMID:25751630
- IL21 (interleukin 21): ISO PMID:25251568
- IL27 (interleukin 27): IEP PMID:22343630
- IL32 (interleukin 32): IEP PMID:18414668; IEP PMID:19291698; IEP PMID:22277801
- KIR3DS1 (killer cell immunoglobulin like receptor, three Ig domains and short cytoplasmic tail 1): exacerbates, IAGP PMID:22652695
- MAP3K8 (mitogen-activated protein kinase kinase kinase 8): exacerbates, ISO PMID:26241898
- MAPK8 (mitogen-activated protein kinase 8): ameliorates, ISO PMID:22514650
- MARCO (macrophage receptor with collagenous structure): ameliorates, ISO PMID:21562316
- MAVS (mitochondrial antiviral signaling protein): disease progression, ISO PMID:27438481
- MIR146A (microRNA 146a): ameliorates, ISO PMID:30611999
- MX1 (MX dynamin like GTPase 1): ameliorates, IMP PMID:30945621; IMP PMID:31653718; ISO PMID:1371172; 1 more
- PLAC8 (placenta associated 8): ISO PMID:32639988
- PPIA (peptidylprolyl isomerase A): ameliorates, IMP PMID:27354005
- RIGI (RNA sensor RIG-I): ISO PMID:25751630
- RIPK3 (receptor interacting serine/threonine kinase 3): exacerbates, ISO PMID:27321907; ISO PMID:32200799 | susceptibility, ISO PMID:28410401
- SAA1 (serum amyloid A1): IEP PMID:24888898
- STAT2 (signal transducer and activator of transcription 2): exacerbates, ISO PMID:30337919

Disease: influenza A
A viral infectious disease that results in infection, located in respiratory tract, has material basis in Influenza virus A, which are transmitted by droplet spread of oronasal secretions during coughing, sneezing, or talking from an infected person. It is a highly contagious disease that has symptom chills, has symptom fever, has symptom sore throat, has symptom runny nose, has symptom muscle pains, has symptom severe headache, has symptom cough, and has symptom weakness. Because type A influenza viruses mutate quickly, creating new strains from one flu season to the next., past flu vaccinations will not prevent infection from a new strain.
Identifier: DOID:9000371
Synonyms: Influenza caused by Influenza A virus; Influenza due to Influenza A virus
Parent terms: is a Human Influenza
